Gene set: Formyl Peptide Receptors Bind Formyl Peptides And Many Other Ligands
Species: Homo sapiens
Database: Enrichr library Reactome Pathways 2024
Set type: genes taking part in a curated pathway
Resource: https://reactome.org/download-data

Genes (9):
CCL23 FPR2 HEBP1 APP SAA1 MT-RNR2 FPR3 FPR1 ANXA1
